# resistance to chemicals: decreased (KP1019)

Organism: Saccharomyces cerevisiae S288C
Source: Saccharomyces Genome Database phenotype annotations

Genes whose perturbation gives this phenotype (19):
- DUN1 (serine/threonine protein kinase DUN1): null, homozygous diploid, hypersensitive PMID:24561198; null, classical genetics, growth rate 1/10th that of wt when KP1019 is prepared in the absence of DMSO; growth is still impair PMID:34377963
- RAD59 (Rad59p): null, homozygous diploid, hypersensitive PMID:24561198
- RPD3 (histone deacetylase RPD3): null, classical genetics, hypersensitive PMID:24561198
- RAD27 (multifunctional nuclease RAD27): null, homozygous diploid, hypersensitive PMID:24561198
- RTT109 (H3 histone acetyltransferase RTT109): null, homozygous diploid, hypersensitive PMID:24561198
- RAD50 (MRX complex DNA-binding subunit): null, homozygous diploid, hypersensitive PMID:24561198
- SAP30 (Sap30p): null, homozygous diploid, hypersensitive PMID:24561198
- RAD55 (putative DNA-dependent ATPase RAD55): null, homozygous diploid, hypersensitive PMID:24561198
- RAD57 (putative DNA-dependent ATPase RAD57): null, homozygous diploid, hypersensitive PMID:24561198
- NUT1 (Nut1p): null, homozygous diploid, hypersensitive PMID:24561198
- RAD52 (recombinase RAD52): null, homozygous diploid, hypersensitive PMID:24561198
- RAD6 (E2 ubiquitin-conjugating protein RAD6): null, homozygous diploid, hypersensitive PMID:24561198
- RAD24 (Rad24p): null, homozygous diploid, hypersensitive PMID:24561198
- RAD9 (chromatin-binding protein RAD9): null, homozygous diploid, hypersensitive PMID:24561198
- RAD5 (DNA helicase RAD5): null, homozygous diploid, hypersensitive PMID:24561198
- GCN5 (histone acetyltransferase GCN5): null, homozygous diploid, hypersensitive PMID:24561198
- RAD17 (Rad17p): null, homozygous diploid, hypersensitive PMID:24561198
- RAD18 (E3 ubiquitin-protein ligase RAD18): null, homozygous diploid, hypersensitive PMID:24561198
- RAD54 (DNA-dependent ATPase RAD54): null, homozygous diploid, hypersensitive PMID:24561198

Parent terms: is a resistance to chemicals: decreased
